Curated Gene Ontology annotations of one organism
Evidence codes: EXP inferred from experiment

extracellular region (cellular component, GO:0005576)
- P0C8C1 (Scolopendra 5920.47 Da toxin): located in, EXP PMID:17320133
- P0C8C5 (Scolopendra 5928.03 Da toxin): located in, EXP PMID:17320133
- P0C8D4 (Scolopendra 20528.11 Da toxin): located in, EXP PMID:17320133
- P0C8C7 (Scolopendra 5971.33 Da toxin): located in, EXP PMID:17320133
- P0C8C3 (Scolopendra 5887.74 Da toxin): located in, EXP PMID:17320133
- P0C8C0 (Scolopendra 5848.46 Da toxin): located in, EXP PMID:17320133
- P0C8D5 (Scolopendra 20566.01 Da toxin): located in, EXP PMID:17320133
- P0C8B8 (Scolopendra 4722.07 Da toxin): located in, EXP PMID:17320133
- P0C8D0 (Scolopendra 8013.07 Da toxin): located in, EXP PMID:17320133
- P0C8C9 (Scolopendra 7913.19 Da toxin): located in, EXP PMID:17320133
- P0C8B6 (Scolopendra 4511.92 Da toxin): located in, EXP PMID:17320133

Organism: Scolopendra angulata
